Organism: Homo sapiens
Source: singleCellBase
Tissue: Pancreas

Markers, PMID 32579880 (1):
PPY

Cell type: Pp cells, Pancreas
Papers: A Human Pluripotent Stem Cell-based Platform to Study SARS-CoV-2 Tropism and Model Virus Infection in Human Cells and Organoids
